CRACDL (Homo sapiens): relations recorded in curated interaction databases

CRACDL interacts with ARHGAP35 (BioGRID) [PMID 35271311]; CAPZB (BioGRID) [PMID 35271311]; EIF4B (IntAct/BioGRID) [PMID 30021884]; ESR1 (IntAct/BioGRID) [PMID 31527615]; ESR2 (BioGRID) [PMID 29509190]; HRAS (BioGRID) [PMID 30639242]; PRC1 (BioGRID) [PMID 31586073].